# TAP1 binding

Organism: Rattus norvegicus
Source: Gene Ontology annotations
Aspect: molecular function
Evidence codes: IBA biological aspect of ancestor; IEA electronic annotation; IPI physical interaction; ISO sequence orthology

Binding to the TAP1 subunit of TAP (transporter associated with antigen processing) protein.

Genes annotated directly (4):
- RT1-CE5 (RT1 class I, locus CE5): enables, ISO
- Tap1 (transporter 1, ATP binding cassette subfamily B member): enables, IPI with UniProtKB:P36370 PMID:12047747; IBA
- Tap2 (transporter 2, ATP binding cassette subfamily B member): enables, IPI with Tap1 PMID:12047747; IPI with UniProtKB:P36370 PMID:12047747; IEA; ISO
- Tapbp (TAP binding protein): enables, ISO

Identifier: GO:0046978
Parent terms: is a TAP binding
